Organism: Sus scrofa
Source: Gene Ontology annotations
Aspect: cellular component
Further genes annotated only to more specific terms: 1602
Evidence codes: IEA electronic annotation

Genes annotated directly: located in, IEA (29):
- A0A4X1T5V1
- ANKS4B (ankyrin repeat and sterile alpha motif domain containing 4B)
- APC (APC regulator of WNT signaling pathway)
- APC2 (APC regulator of WNT signaling pathway 2)
- DMD (dystrophin)
- DRD1 (dopamine receptor D1)
- DRD5 (dopamine receptor D5)
- EPS8L2 (EPS8 signaling adaptor L2)
- HDAC6 (histone deacetylase 6)
- IFT46 (intraflagellar transport 46)
- INPP5E (inositol polyphosphate-5-phosphatase E)
- INPP5J (inositol polyphosphate-5-phosphatase J)
- IQGAP1 (IQ motif containing GTPase activating protein 1)
- IQGAP2 (IQ motif containing GTPase activating protein 2)
- IQGAP3 (IQ motif containing GTPase activating protein 3)
- KIF9 (kinesin family member 9)
- MYO15B (myosin XVB)
- MYO1A (myosin IA)
- MYO1C (myosin IC)
- MYO7A (myosin VIIA)
- PLCG1 (phospholipase C gamma 1)
- PLXND1 (plexin D1)
- PPP1R9A (protein phosphatase 1 regulatory subunit 9A)
- PPP1R9B (protein phosphatase 1 regulatory subunit 9B)
- SMO (smoothened, frizzled class receptor)
- SPEF1 (sperm flagellar 1)
- STX3 (syntaxin 3)
- USH1G (USH1 protein network component sans)
- UTRN (utrophin)

GO term: plasma membrane bounded cell projection
A prolongation or process extending from a cell and that is bounded by plasma membrane, e.g. a cilium, lamellipodium, or axon.
Identifier: GO:0120025
Parent terms: is a cell projection
Child terms with annotated genes: ruffle (126); uropod (11); cilium (647); lamellipodium (143); pseudopodium (9); cell projection membrane (221); bleb (4); muscle cell projection (3); neuron projection (812); microspike (1); glial cell projection (12); podocyte foot (1); actin-based cell projection (168)
